Organism: Homo sapiens
Source: miEAA, GO Annotations mature

microRNAs (2):
- hsa-miR-103a-3p
- hsa-miR-107

microRNA set: positive regulation of necroptotic process (GO:0060545)
